Phenotype: adult olfactory receptor neuron Or22
Species: Drosophila melanogaster
Database: FlyBase phenotype annotations (phenotypic class, or the anatomical structure affected)
Description: Bilateral olfactory receptor neuron (ORN) that expresses Or22a and Or22b (Benton et al., 2025). Its dendrite transduces signals from antennal basiconic sensillum ab3 and it responds to esters (Benton et al., 2025). Its axon innervates antennal lobe glomerulus DM2, bilaterally (Benton et al., 2025). It expresses sNPF (Carlsson et al., 2010). It develops from an Nba precursor (Benton et al., 2025). There are approximately 18 of these cells on each side in males and 28 in females (Benton et al., 2025).
Identifier: FBbt:00067025
Synonyms: adult ORN Or22; adult ORN Or22a; adult ORN Or22b; odorant receptor neuron DM2; odorant receptor neuron Or22a; odorant receptor neuron Or22b
Parent terms: is a sNPF neuron; is a antennal olfactory receptor neuron of basiconic sensillum; is a bilateral antennal lobe receptor neuron; is a adult neurosecretory neuron; is a adult peptidergic neuron

Genes whose perturbation gives this phenotype (7):
- CG42260 (uncharacterized protein): CG42260<f00046> PMID:31625196; CG42260<MI01104> PMID:31625196
- NPFR (Neuropeptide F receptor): NPFR<c01896> PMID:28476120
- Ance-3 (Ance-3): Ance-3<3> PMID:37283550
- kug (kugelei): kug<N103-2> PMID:39055932
- Orco (Odorant receptor co-receptor): Orco<1> (conditional) PMID:23554952
- psidin (phagocyte signaling impaired): psidin<55D4> (somatic clone) PMID:23152593; psidin<1> (somatic clone) PMID:23152593
- Galphas (G protein alpha subunit s): Gαs<R60> (somatic clone) PMID:20357107
